Organism: Pseudomonas aeruginosa PAO1
Source: Gene Ontology annotations
Aspect: molecular function
Evidence codes: IBA biological aspect of ancestor; IEA electronic annotation; IMP mutant phenotype

Genes annotated directly (3):
- PA3727 (hypothetical protein): enables, IEA
- PA5089 (hypothetical protein): enables, IMP PMID:24832454; IEA; IBA
- pldA (phospholipase D): enables, IMP PMID:24832454; IEA; IBA

GO term: D-type glycerophospholipase activity
A glycerophospholipase activity that cleaves the second phosphodiester bond between the phosphate and phospholipid, releasing a phosphatidic acid.
Identifier: GO:0004630
Synonyms: D-type phospholipase activity; phospholipase D activity
Parent terms: is a glycerophospholipase activity; is a phosphoric diester hydrolase activity
